# beta-D-Glucuronoside

Organism: Homo sapiens
Source: Enrichr library Metabolomics Workbench Metabolites 2022
Set type: enzymes and proteins linked to a metabolite
Resource: https://www.metabolomicsworkbench.org/

Genes (18):
- UGT1A9 (UDP glucuronosyltransferase family 1 member A9)
- UGT2A1 (UDP glucuronosyltransferase family 2 member A1 complex locus)
- UGT1A1 (UDP glucuronosyltransferase family 1 member A1)
- UGT1A3 (UDP glucuronosyltransferase family 1 member A3)
- UGT2B10 (UDP glucuronosyltransferase family 2 member B10)
- UGT1A7 (UDP glucuronosyltransferase family 1 member A7)
- UGT1A4 (UDP glucuronosyltransferase family 1 member A4)
- UGT2B11 (UDP glucuronosyltransferase family 2 member B11)
- UGT1A10 (UDP glucuronosyltransferase family 1 member A10)
- UGT2B28 (UDP glucuronosyltransferase family 2 member B28)
- UGT2B15 (UDP glucuronosyltransferase family 2 member B15)
- UGT1A5 (UDP glucuronosyltransferase family 1 member A5)
- UGT1A8 (UDP glucuronosyltransferase family 1 member A8)
- UGT2B4 (UDP glucuronosyltransferase family 2 member B4)
- UGT2A2 (UDP glucuronosyltransferase family 2 member A2)
- UGT1A6 (UDP glucuronosyltransferase family 1 member A6)
- UGT2B7 (UDP glucuronosyltransferase family 2 member B7)
- UGT2B17 (UDP glucuronosyltransferase family 2 member B17)
